Set: fatty-acyl-coa biosynthetic process
Species: Homo sapiens
Database: Harmonizome dataset GO Biological Process Annotations 2015
Description: The chemical reactions and pathways resulting in the formation of a fatty-acyl-CoA, any derivative of coenzyme A in which the sulfhydryl group is in thiolester linkage with a fatty-acyl group. (Gene Ontology, GO_0046949)
Link: http://amigo.geneontology.org/amigo/term/GO:0046949
Set type: biological process

Genes (19):
- ACACA (acetyl-CoA carboxylase alpha)
- ACACB (acetyl-CoA carboxylase beta)
- ACLY (ATP citrate lyase)
- ACSL1 (acyl-CoA synthetase long chain family member 1)
- ACSL4 (acyl-CoA synthetase long chain family member 4)
- ACSL5 (acyl-CoA synthetase long chain family member 5)
- ACSL6 (acyl-CoA synthetase long chain family member 6)
- ELOVL1 (ELOVL fatty acid elongase 1)
- ELOVL2 (ELOVL fatty acid elongase 2)
- ELOVL3 (ELOVL fatty acid elongase 3)
- ELOVL4 (ELOVL fatty acid elongase 4)
- ELOVL5 (ELOVL fatty acid elongase 5)
- ELOVL6 (ELOVL fatty acid elongase 6)
- ELOVL7 (ELOVL fatty acid elongase 7)
- FASN (fatty acid synthase)
- GCDH (glutaryl-CoA dehydrogenase)
- HSD17B12 (hydroxysteroid 17-beta dehydrogenase 12)
- SLC25A1 (solute carrier family 25 member 1)
- TECR (trans-2,3-enoyl-CoA reductase)
